Term: renal cell carcinoma
Species: Homo sapiens
Database: DISEASES (Jensen lab), knowledge channel; confidence from 1 to 5
Description: A renal carcinoma that has material basis in the lining of the proximal convoluted renal tubule of the kidney.
Identifier: DOID:4450
Synonyms: adenocarcinoma of kidney; chromophil renal cell carcinoma; Grawitz tumor; hypernephroid carcinoma; hypernephroid carcinomas; hypernephroma
Parent terms: is a adenocarcinoma; is a renal carcinoma

Genes annotated directly (2):
- SAA2 (serum amyloid A2): confidence 4, AmyCo
- SAA1 (serum amyloid A1): confidence 4, AmyCo
